microRNA set: pyrimidine dimer repair (GO:0006290)
Species: Mus musculus
Database: miEAA, GO Annotations indirect mature

microRNAs (26):
- mmu-let-7b-5p
- mmu-miR-10a-5p
- mmu-miR-10b-5p
- mmu-miR-1195
- mmu-miR-1199-5p
- mmu-miR-1946a
- mmu-miR-1955-5p
- mmu-miR-19b-3p
- mmu-miR-26a-5p
- mmu-miR-298-5p
- mmu-miR-3065-5p
- mmu-miR-3082-5p
- mmu-miR-3089-5p
- mmu-miR-329-3p
- mmu-miR-339-5p
- mmu-miR-362-3p
- mmu-miR-378a-3p
- mmu-miR-425-5p
- mmu-miR-466q
- mmu-miR-546
- mmu-miR-665-3p
- mmu-miR-706
- mmu-miR-709
- mmu-miR-7b-5p
- mmu-miR-804
- mmu-miR-876-5p
